# Irx2

Organism: Mus musculus
Source: miEAA, miRTarBase mature

microRNAs (4):
- mmu-miR-448-3p
- mmu-miR-669i
- mmu-miR-669j
- mmu-miR-871-5p
